Organism: Homo sapiens
Source: Enrichr library GO Biological Process 2026
Set type: genes annotated to a Gene Ontology biological process
Resource: http://www.geneontology.org/

Genes (37):
- B2M (beta-2-microglobulin)
- CD160 (CD160 molecule)
- CD55 (CD55 molecule (Cromer blood group))
- CD7 (CD7 molecule)
- CLEC7A (C-type lectin domain containing 7A)
- DEFB131A (defensin beta 131A)
- F2RL1 (F2R like trypsin receptor 1)
- FFAR2 (free fatty acid receptor 2)
- FFAR3 (free fatty acid receptor 3)
- FZD5 (frizzled class receptor 5)
- HLA-A (major histocompatibility complex, class I, A)
- HLA-E (major histocompatibility complex, class I, E)
- HLA-F (major histocompatibility complex, class I, F)
- HLA-G (major histocompatibility complex, class I, G)
- INAVA (innate immunity activator)
- IRF5 (interferon regulatory factor 5)
- KIR2DL4 (killer cell immunoglobulin like receptor, two Ig domains and long cytoplasmic tail 4)
- KIT (KIT proto-oncogene, receptor tyrosine kinase)
- LACC1 (laccase domain multifunctional purine nucleosidase 1)
- LAPTM5 (lysosomal protein transmembrane 5)
- MALT1 (MALT1 paracaspase)
- MAP3K7 (mitogen-activated protein kinase kinase kinase 7)
- NMU (neuromedin U)
- NOD2 (nucleotide binding oligomerization domain containing 2)
- PLCG2 (phospholipase C gamma 2)
- RAET1G (retinoic acid early transcript 1G)
- SCIMP (SLP adaptor and CSK interacting membrane protein)
- SECTM1 (secreted and transmembrane 1)
- SLC7A5 (solute carrier family 7 member 5)
- SPHK2 (sphingosine kinase 2)
- TNFRSF14 (TNF receptor superfamily member 14)
- TNFSF4 (TNF superfamily member 4)
- TRAF2 (TNF receptor associated factor 2)
- TRAF6 (TNF receptor associated factor 6)
- TRIM6 (tripartite motif containing 6)
- WNT5A (Wnt family member 5A)
- XCL1 (X-C motif chemokine ligand 1)

Gene set: Positive Regulation of Cytokine Production Involved in Immune Response (GO:0002720)
